Set: PMC3382239-pone.0039306.s007.xls-2196 UP In TE Vs Embryo-Gene Name
Species: Homo sapiens
Database: Enrichr library Rummagene signatures
Study: PMC3382239
Set type: gene sets mined from supplementary tables of open-access papers
Resource: https://rummagene.com/

Labelled up (1644):
AAK1, AAR2, AASDHPPT, ABCC10, ABCG2, ABHD4, ABRACL, ACAA2, ACACA, ACAD9, ACADM, ACADVL, ACAT2, ACBD6, ACO2, ACOT7, ACOX1, ACOXL, ACSL3, ACSS2, ACTN1, ACTR1A, ACTR3, ACTR6, ADD1,
ADGRG1, ADGRL2, ADGRV1, ADI1, ADK, ADM, ADSL, AFG3L2, AGAP1, AGAP3, AGFG1, AGO1, AGPAT2, AGPAT5, AHCYL1, AHNAK, AIF1L, AIMP1, AK2, AK3, AKAP12, AKIP1, AKR1A1, AKR7A2, AKR7A3,
AKR7L, ALAS1, ALDH2, ALDH3A2, ALDH6A1, ALG14, ALPG, ALPI, ALPP, AMMECR1, AMOTL2, ANAPC1, ANAPC16, ANAPC5, ANAPC7, ANKRD16, ANKRD27, ANKRD9, ANP32A, ANP32CP, ANP32E, ANXA1, ANXA11, ANXA2, ANXA2P2,
ANXA3, ANXA8, ANXA8L1, AOPEP, AP1G2, AP2B1, AP2M1, AP3D1, AP3M1, APEH, APIP, APMAP, APOC1, APRT, AQP3, ARB2A, ARFIP2, ARHGAP19, ARHGAP23, ARHGAP27, ARHGAP8, ARHGDIB, ARHGEF39, ARHGEF5, ARIH2,
ARMC10, ARMH3, ARPC1A, ARPC2, ARPC3, ARPC4, ARPC5, ASAH1, ASAP1, ASNS, ASNSD1, ASRGL1, ASS1, ASXL1, ATIC, ATOX1, ATP11A, ATP11C, ATP5F1B, ATP5F1D, ATP5MC1, ATP5MC3, ATP5MF, ATP5PB, ATP5PO,
ATP6V0A4, ATP6V1A, ATP6V1C1, ATP6V1C2, ATP6V1F, ATRAID, ATXN10, AUP1, AURKAIP1, AXIN1, B3GNT7, B4GALNT3, B4GALT5, BABAM1, BABAM2, BAG1, BAG2, BAG6, BANP, BAP1, BCAP29, BCAT1, BCKDHA, BET1, BEX1,
BEX2, BEX3, BID, BIN1, BIN2, BIRC8, BLOC1S1, BLOC1S2, BLOC1S5, BMAL2, BOLA1, BOLA3, BOP1, BORCS7, BORCS8-MEF2B, BRAT1, BRCA1, BSPRY, BTG2, BTN2A1, BTN2A2, BTN2A3P, C2CD2, CA12, CA2,
CAB39L, CACNA2D3, CAD, CALD1, CALM1, CAMK2D, CAND1, CANX, CAP1, CAPN2, CAPNS1, CAPZA1, CAPZA2, CARD10, CARS1, CASP2, CAST, CAV1, CBLB, CBS, CCDC167, CCDC43, CCDC47, CCDC8, CCDC97,
CCKBR, CCN1, CCND3, CCR7, CCT3, CCT4, CCT6A, CD151, CD24, CD276, CD2AP, CD47, CD53, CD55, CD63, CD81, CDC123, CDC42BPA, CDC42EP4, CDC42SE1, CDC42SE2, CDCA7, CDCP1, CDK4, CDK6,
CDKN1A, CDKN1C, CDX1, CDYL, CEBPB, CELF2, CENPU, CEP68, CERS5, CERT1, CES2, CFAP68, CFLAR, CHCHD1, CHCHD10, CHCHD3, CHCHD4, CHKB, CHMP4B, CHMP4BP1, CHMP4C, CHPT1, CHST14, CIAO1, CIAPIN1,
CITED2, CLASP2, CLCC1, CLCN6, CLCN7, CLDN4, CLIC1, CLN3, CLNS1A, CLPB, CLTA, CLTC, CMTM7, CNDP2, CNN2, CNPY2, CNPY3, COA3, COA4, COASY, COBL, COG2, COL1A1, COLEC12, COMMD3,
COMMD7, COMMD9, COMT, COPB1, COPS6, COPZ1, COQ8A, COX14, COX15, COX18, COX20, COX5A, COX6B1, COX8A, CPNE3, CPSF1, CPSF3, CPVL, CREB3L4, CREBL2, CRELD1, CRIM1, CRIP1, CRK, CRTAP,
CRTC3, CRYBG2, CSE1L, CSTPP1, CTBP1, CTBP2, CTDSPL, CTH, CTSA, CTSH, CTSL, CTSV, CTSZ, CTTN, CUEDC2, CYB561D2, CYB5R1, CYB5R3, CYBC1, CYC1, CYP11A1, CYP19A1, CYP51A1, CYRIA, DAB2,
DAD1, DAG1, DALRD3, DAP, DAPK1, DAZAP1, DBN1, DBNDD2, DCAF1, DCAF10, DCAF11, DCP1B, DCPS, DCTD, DCTN2, DCUN1D1, DCUN1D2, DCXR, DDIT4L, DDOST, DDR1, DDRGK1, DDX23, DDX28, DDX31,
DDX41, DDX56, DDX6, DECR2, DEDD2, DENND2D, DENND4B, DEPDC1, DEPP1, DERL1, DERL2, DESI1, DESI2, DEXI, DGCR2, DGCR8, DGKZ, DHCR24, DHCR7, DHRS3, DHRS7, DHTKD1, DIAPH3, DIMT1, DIO2,
DLAT, DLG5, DLX3, DLX5, DMAC1, DNAJC1, DNAJC5, DNAJC6, DNM1L, DNMT1, DNMT3A, DNMT3B, DNMT3L, DNPH1, DNTTIP1, DOCK9, DOLK, DPF3, DPH1, DPH5, DPH7, DSC2, DSC3, DSG2, DSP,
DTX4, DTYMK, DUS1L, DUSP6, DUT, DVL1, DVL1P1, DVL3, DYNC1H1, DYNLRB1, E2F2, EBP, ECH1, ECHDC2, ECHS1, EDEM1, EDF1, EDNRB, EEF1G, EFEMP1, EFNA1, EGFR, EHD4, EI24, EIF2AK1,
EIF2B1, EIF2B3, EIF2B4, EIF3C, EIF3CL, EIF3D, EIF4E2, EIF4E3, EIF4EBP1, EIF4EBP2, EIF4EBP3, EIF4H, ELF3, ELF4, ELL2, ELOVL1, EMG1, EMILIN2, EML3, EMP2, ENDOG, ENO3, ENOX2, ENPEP, ENTPD6,
ENTR1, ENTREP3, EPCAM, EPHB4, EPPK1, EPS8L2, ERBB3, ERC1, ERG28, ERGIC1, ERLIN2, ERMP1, ERP27, ERP29, ESD, ESRP2, ESRRA, ESYT2, ETF1, ETV6, EXOC5, EXOC7, EXOSC4, EXT2, F3,
FABP3, FABP5, FABP5P3, FABP7, FADD, FAM107B, FAM110B, FAM120A, FAM149B1, FAM162A, FAM219B, FAM50A, FANCG, FANCL, FARSB, FASTKD4, FBLIM1, FBLN1, FBXO22, FBXO25, FBXO9, FDPS, FDX1, FEN1, FGFR3,
FGFR4, FHL2, FIBP, FJX1, FKBP3, FKRP, FLAD1, FLNB, FLOT2, FNBP1L, FOLR1, FOXN3, FOXRED1, FRMD4A, FSCN1, FSTL1, FTH1, FTL, FTSJ1, FUCA2, FUT1, FYB1, FZD5, G3BP1, G6PC3,
GABARAP, GADD45G, GAK, GALNT10, GALNT2, GAPDH, GAPVD1, GARRE1, GART, GAS2L3, GATA2, GATA3, GATAD1, GATAD2A, GATB, GBA1, GBA2, GBGT1, GCDH, GCM1, GCN1, GCNT2, GCSH, GDE1, GDF15,
GEMIN4, GEMIN7, GFER, GFUS, GGCX, GID4, GID8, GJA5, GLA, GLDC, GLIPR2, GM2A, GMEB2, GMPPA, GMPPB, GNAS, GNB1, GNB1L, GOLPH3L, GORASP2, GOSR1, GOT1, GOT2, GPAA1, GPATCH4,
GPHN, GPHRA, GPHRB, GPI, GPR108, GPRC5A, GRAMD2A, GRB10, GRB2, GREM2, GRHL1, GRHPR, GSE1, GSS, GSTK1, GSTO1, GSTP1, GSTZ1, GTF3A, GULP1, GYS1, H2AC25, H4C1, H4C11, H4C12,
H4C13, H4C14, H4C15, H4C16, H4C2, H4C3, H4C4, H4C5, H4C6, H4C8, H4C9, HACD3, HACL2, HADHA, HAPLN1, HARBI1, HAX1, HBE1, HDDC3, HDGF, HEBP2, HEG1, HEMK1, HERPUD1, HGH1,
HIC2, HILPDA, HIRA, HIVEP1, HMGB1, HMGCS1, HMGN1, HMGN3, HMOX1, HOXC13, HPCAL1, HPDL, HPGD, HS6ST2, HSD17B1, HSD17B10, HSD17B11, HSD3B1, HSD3B2, HSDL2, HSP90AB1, HSP90AB3P, HSP90B1, HSP90B2P, HSPD1,
HSPE1, HTATIP2, HTRA2, HTT, HUNK, HUWE1, IARS1, IDH3A, IDH3B, IER2, IFITM1, IFITM2, IFITM3, IGF2BP1, IGSF3, IL11RA, IL6, IMMP2L, IMPDH2, INA, INAVA, INF2, INTS13, IP6K2, IPO4,
IPO5, IRF2BP2, ISCA2, ISYNA1, ITGAE, ITGB4, ITGB5, ITSN1, JADE1, JADE2, JAGN1, JCAD, JPT1, JPT2, JTB, JUND, JUP, KANK4, KARS1, KATNBL1, KCMF1, KCNQ4, KCNV1, KCTD1, KCTD15,
KDELR2, KDM4B, KDM6B, KDSR, KHDRBS1, KHNYN, KIAA0232, KIAA0930, KIAA1958, KIAA2013, KIF1C, KIF22, KIF26A, KIF3B, KLF6, KLHDC4, KLHL29, KLHL42, KLHL5, KRAS, KRT18, KRT19, KRTCAP2, KSR1, LAMA1,
LAMA5, LAMC1, LAMP1, LAMP2, LAMTOR1, LAMTOR2, LAPTM5, LARGE2, LARP1, LARP4B, LARS2, LAS1L, LASP1, LAT, LCMT1, LDHB, LDLR, LEPROTL1, LETM1, LGALS3, LIMK2, LIMS1, LIN28A, LLGL2, LMAN2L,
LONRF3, LPCAT3, LPCAT4, LPIN1, LPP, LRBA, LRFN1, LRP10, LRP2, LRPAP1, LRPPRC, LRRC56, LRRC58, LRRFIP1, LRSAM1, LSM12, LSM4, LSS, LYN, LYRM4, LZIC, M6PR, MACF1, MACROH2A1, MAEA,
MAFK, MAGED1, MAN2A1, MAN2A2, MAN2B1, MAN2B2, MANBA, MAP3K13, MAP4, MAP4K4, MAP7, MAPK14, MAPK9, MAPKAPK3, MARCKSL1, MARVELD2, MAU2, MAZ, MBOAT7, MCFD2, MCM3AP, MCMBP, MDH1, MDH2, ME2,
MEAK7, MECR, MED12, MED13, MED22, MED28, MED9, MEF2B, MEMO1, MET, METTL13, METTL25B, METTL3, METTL5, MFN2, MGLL, MGST1, MGST3, MICALL1, MICOS10, MID1, MID1IP1, MIEN1, MIF, MIX23,
MKKS, MKNK2, MLEC, MLLT1, MMAB, MME, MOB1A, MOB3B, MOGS, MORC4, MPI, MPP1, MPRIP, MPZL1, MREG, MRGPRX2, MRGPRX3, MRPL11, MRPL15, MRPL17, MRPL23, MRPL27, MRPL42, MRPL49, MRPL51,
MRPL52, MRPL54, MRPL9, MRPS10, MRPS15, MRPS16, MRPS17, MRPS18A, MRPS2, MRPS25, MRPS27, MRPS5, MRPS7, MRPS9, MSMO1, MSTO1, MSX2, MTAP, MTCH2, MTDH, MTERF1, MTFP1, MTG1, MTHFD1, MTHFD1L,
MTHFD2L, MTHFS, MTMR2, MTMR6, MTX1, MTX2, MUC15, MUTYH, MVP, MXRA7, MXRA8, MYCBP, MYCBP2, MYH10, MYL6, MYL6B, MYO9B, MYOF, NAA11, NADK, NADSYN1, NAGK, NAPG, NAV1, NAXE,
NCKIPSD, NCLN, NCOA3, NCOA4, NCOA7, NCOR2, NDC1, NDEL1, NDUFA12, NDUFA8, NDUFA9, NDUFB10, NDUFB11, NDUFB2, NDUFB4, NDUFC1, NDUFC2, NDUFC2-KCTD14, NDUFS2, NDUFS3, NDUFS5, NDUFS6, NDUFS8, NDUFV2, NDUFV3,
NECTIN2, NEIL3, NEK6, NENF, NFATC3, NFE2L1, NFE2L2, NFE2L3, NFXL1, NHERF1, NHSL3, NID1, NISCH, NIT1, NIT2, NKIRAS2, NLN, NLRP2, NLRP7, NME1, NME1-NME2, NME2, NME2P1, NMRAL1, NMRK2,
NMT1, NOL7, NOMO1, NOMO2, NOMO3, NONO, NQO1, NR1H3, NR2F2, NR2F6, NRDC, NSD3, NSUN5, NSUN5P2, NT5C2, NT5C3B, NTPCR, NUBP2, NUDCD1, NUDCD3, NUDT9, NUP188, NUTF2, OCLN, ODR4,
OLA1, OPA3, OSBPL3, OTULIN, OVOL1, P2RY6, P4HB, PACC1, PACSIN2, PAICS, PAK2, PALLD, PANK4, PARK7, PARP6, PARVA, PBRM1, PBXIP1, PCBP2, PCGF2, PCSK6, PCSK7, PCYT1A, PDCD2, PDCD6,
PDGFA, PDHA1, PDIA5, PDIA6, PDLIM1, PDSS2, PDXK, PEA15, PEBP1, PELO, PEPD, PERP, PFAS, PFKFB4, PFKP, PGF, PGK1, PGLS, PGM1, PGM2, PGRMC1, PHACTR2, PHAF1, PHB1, PHC2,
PHF10, PHF20, PHGDH, PHKA1, PHKG2, PHPT1, PI4KA, PIAS4, PIDD1, PIERCE2, PIGL, PIGM, PIGX, PIK3R2, PINK1, PIR, PITPNC1, PKIB, PKIG, PKMYT1, PKP4, PLAC8, PLCD3, PLCG1, PLCXD1,
PLEKHA1, PLEKHA6, PLEKHA8, PLEKHA8P1, PLIN2, PLOD1, PLOD3, PLPP3, PLS3, PLTP, PLXDC2, PLXNA1, PLXNA2, PLXNB2, PMF1, PMF1-BGLAP, PML, PMVK, PNPLA3, POC1A, POFUT4, POGLUT2, POLD2, POLDIP2, POLDIP3,
POLR2G, POLR2H, POLR2I, POLR3H, POMGNT1, POMT1, POU4F1, PPCDC, PPCS, PPFIBP2, PPIA, PPIB, PPIL1, PPM1F, PPM1J, PPME1, PPP1CB, PPP1R11, PPP1R13L, PPP1R7, PPP2R3A, PPP2R5A, PPP2R5E, PPP6R3, PPT1,
PRCP, PRDM15, PRDX1, PRDX2, PRDX6, PREB, PRELID1, PRIM1, PRKAB1, PRKAR2A, PRKCD, PRMT5, PROM1, PRPF40A, PRXL2A, PSAP, PSAT1, PSENEN, PSMA1, PSMA4, PSMB1, PSMB10, PSMB2, PSMB3, PSMB4,
PSMB5, PSMB7, PSMC1, PSMC2, PSMC3, PSMC5, PSMD11, PSMD4, PSMD7, PSME2, PSMG2, PTBP3, PTCD1, PTCH1, PTGES, PTGR1, PTPMT1, PTPN23, PTPRF, PUM1, PURA, PUSL1, PWWP2B, PXN, PYM1,
QPRT, RAB11FIP4, RAB11FIP5, RAB18, RAB20, RAB31, RAB35, RAB3B, RABEPK, RAC1, RACK1, RAD23A, RAD9A, RAF1, RALA, RALBP1, RANBP1, RANGRF, RAP2B, RARS1, RASGRP2, RASSF2, RASSF4, RASSF7, RBCK1,
RBM15B, RBM19, RBMS1, RBPMS, RCC1, RCN1, RDH11, RDH14, REEP1, REEP4, REEP5, RELCH, REPIN1, RER1, RETREG2, REXO4, RFLNA, RFLNB, RGCC, RGL1, RGL2, RGS19, RHEB, RHOD, RHOT2,
RHOU, RIC1, RIDA, RIN2, RIN3, RIPOR1, RITA1, RNASEH2A, RNF169, RNF26, RNF39, RNF5, RNMT, RNPEP, RP9, RPAIN, RPL11, RPL13, RPL13A, RPL15, RPL19, RPL22, RPL23, RPL29, RPL3,
RPL7A, RPLP0, RPLP0P6, RPLP2, RPN2, RPS15A, RPS16, RPS19, RPS2, RPS6KB1, RPS8, RPS9, RTKN, RTL8A, RTL8B, RTL8C, RUBCN, RUNX1, RUSC1, RUVBL1, RUVBL2, RXRA, S100A10, S100A13, S100A14,
S100A16, S100A6, SAAL1, SACK1B, SACK1H, SAMM50, SAP30BP, SAPCD2, SATL1, SC5D, SCAMP3, SCD, SCO2, SCRIB, SDHC, SDR39U1, SEC11A, SEC11C, SEC22C, SEC31A, SELENOI, SELENOT, SEMA4C, SEMA6A, SEMA6D,
SEPHS1, SEPHS2, SERBP1, SERGEF, SERPINB1, SERPINB9, SETD3, SETD4, SETD7, SF3B3, SFN, SFT2D1, SFXN1, SFXN4, SGMS1, SGPL1, SH3BGRL2, SH3BP4, SH3GL3, SHISA5, SHMT1, SHMT2, SHROOM3, SIGMAR1, SIL1,
SINHCAF, SIRAL2, SLC11A2, SLC12A3, SLC15A2, SLC19A3, SLC1A3, SLC25A13, SLC25A24, SLC25A29, SLC26A11, SLC27A2, SLC2A1, SLC30A5, SLC30A9, SLC31A1, SLC35A2, SLC35A4, SLC35B2, SLC35B4, SLC35D2, SLC35E2A, SLC35E2B, SLC35E3, SLC35F6,
SLC37A4, SLC38A1, SLC38A2, SLC38A6, SLC39A1, SLC39A13, SLC39A9, SLC3A2, SLC44A1, SLC44A2, SLC45A4, SLC49A4, SLC4A11, SLC5A6, SLC61A1, SLC6A19, SLC6A6, SLC7A11, SLC7A2, SLC7A5, SLC7A6, SLC7A7, SLC7A8, SLCO2A1, SMAD2,
SMAD5, SMAD7, SMARCA4, SMARCAL1, SMARCC1, SMARCE1, SMPD1, SMPDL3A, SMUG1, SMYD5, SND1, SNW1, SNX10, SNX17, SNX2, SNX6, SNX7, SOD1, SORT1, SOX4, SP6, SPA17, SPAG9, SPARC, SPC24,
SPC25, SPG7, SPINT1, SPOUT1, SPSB1, SPSB2, SPTLC1, SPTSSA, SQLE, SQSTM1, SRA1, SREBF1, SRF, SRPRB, SRSF3, SRXN1, SSBP1, SSBP3, SSBP4, SSR4, ST13, ST13P4, ST13P5, ST3GAL2, ST6GAL1,
STAU2, STC2, STEAP3, STK10, STMN1, STON2, STUB1, STYXL1, SUCLG1, SUMO3, SUN3, SUPT6H, SURF1, SURF2, SUZ12, SWI5, SYNGR2, SYNGR3, TACC1, TACC2, TACO1, TACSTD2, TAGLN2, TALDO1, TARBP2,
TAX1BP3, TBC1D16, TBC1D22A, TBC1D4, TBCD, TBL1X, TBL1Y, TBL2, TBX2, TCF3, TCF7L2, TCIRG1, TCTN3, TDG, TDRP, TEAD1, TET1, TEX10, TEX261, TFAP2A, TFCP2L1, TFDP1, TFDP3, TFEB, TFRC,
TGFBR2, TGM1, THADA, THAP4, THEM4, THOC1, THOP1, TKT, TLCD1, TLCD3A, TLCD4, TLE1, TLE3, TLN2, TLR7, TM7SF3, TM9SF1, TM9SF2, TMED10, TMED3, TMED8, TMEM106C, TMEM120A, TMEM147, TMEM164,
TMEM205, TMEM245, TMEM254, TMEM258, TMEM259, TMEM45B, TMEM62, TMEM97, TMPRSS13, TMPRSS2, TMSB10, TMTC3, TNFAIP8, TNFRSF10A, TNFRSF10B, TNFRSF10C, TNFRSF10D, TNFRSF21, TNIP1, TNIP2, TNS3, TOB1, TP53INP1, TP63, TPCN1,
TPD52L1, TPGS2, TPI1, TPM3, TPM4, TPP1, TPR, TPRN, TRADD, TRAF3, TRAF4, TRAM1, TRAPPC12, TRAPPC2L, TRAPPC3, TRAPPC5, TRERF1, TRIM2, TRIM24, TRIM33, TRIP6, TRUB2, TSEN15, TSEN2, TSEN54,
TSLIG3B, TSPAN14, TSPAN3, TST, TTC17, TTLL12, TUBA1A, TUBB, TUBB6, TUBG1, TUFM, TXNDC12, TXNDC5, TXNIP, TXNL4A, TXNRD1, TYK2, TYRO3, UBALD2, UBAP2L, UBASH3B, UBE2A, UBE2E3, UBE2G2, UBE2J1,
UBE2L3, UBE2L5, UBE4B, UBL4A, UBQLN4, UBR5, UCK2, UFC1, UFD1, UMPS, UNC45A, UNC50, UPP1, UPRT, UQCC1, UQCR11, UQCRC1, UROS, USE1, USP22, USP48, UTP14A, UTP14C, UTP25, UTRN,
VAMP8, VANGL1, VANGL2, VAPA, VARS1, VAV2, VCL, VCP, VEGFA, VGLL1, VOPP1, VPS26A, VPS26B, VPS28, VPS4A, VTI1B, WARS1, WASHC5, WBP1L, WDR1, WDR27, WDR48, WDR6, WDR77, WDR91,
WIPI1, WLS, WNT11, WNT6, WNT9A, WWC1, WWTR1, XBP1, XIAP, XPA, XPC, XPNPEP1, XPO6, XRCC5, XRCC6, YARS1, YBX3, YIF1A, YIPF3, YIPF6, YWHAZ, ZBTB45, ZCCHC3, ZDHHC11, ZDHHC11B,
ZDHHC16, ZDHHC24, ZDHHC5, ZDHHC6, ZFP36L2, ZFP64, ZFYVE26, ZMIZ1, ZMYM3, ZMYND11, ZNF219, ZNF317, ZNF513, ZNF532, ZNF609, ZNRF1, ZPR1, ZXDC, ZYG11B
